GO term: RNA endonuclease activity producing 3'-phosphomonoesters, hydrolytic mechanism
Species: Homo sapiens
Database: Gene Ontology annotations
Description: Catalysis of the hydrolysis of ester linkages within ribonucleic acids by creating internal breaks to yield 3'-phosphomonoesters.
Identifier: GO:0016892
Synonyms: endoribonuclease activity, producing 3'-phosphomonoesters; endoribonuclease activity, producing other than 5'-phosphomonoesters
Parent terms: is a RNA endonuclease activity; is a hydrolase activity, acting on ester bonds
Aspect: molecular function
Evidence codes: IDA direct assay; ISS sequence or structural similarity

Genes annotated directly (1):
- RIDA (reactive intermediate imine deaminase A): enables, ISS

Complexes and other annotated entities (1):
- pre-mRNA cleavage and polyadenylation specificity factor complex: enables, IDA PMID:35177536
